GOBP_SKELETAL_MUSCLE_ACETYLCHOLINE_GATED_CHANNEL_CLUSTERING
Mus musculus, MSigDB 2026.2.Mm, GO biological process

skeletal muscle acetylcholine-gated channel clustering

Exact source: GO:0071340

Members (19):
Agrn Colq Crkl Dag1 Dnaja3 Dvl1 Etv5 Fzd9 Lama1 Lamb1 Lamc1 Lrp4 Mesd Musk Ptn Rapsn Rer1 Sorbs1 Sorbs2
